# u87

Organism: Homo sapiens
Source: Harmonizome dataset GeneRIF Biological Term Annotations
Set type: biological term
Association: gene-biological term associations from literature-supported statements describing functions of genes
Measurement: association by literature curation

Genes (51):
- CHI3L1 (chitinase 3 like 1)
- ALKBH2 (alkB homolog 2, alpha-ketoglutarate dependent dioxygenase)
- HIF1A (hypoxia inducible factor 1 subunit alpha)
- STIM1 (stromal interaction molecule 1)
- PRKCA (protein kinase C alpha)
- MIR27A (microRNA 27a)
- GCLM (glutamate-cysteine ligase modifier subunit)
- BECN1 (beclin 1)
- SPARC (secreted protein acidic and cysteine rich)
- MMP2 (matrix metallopeptidase 2)
- EIF3B (eukaryotic translation initiation factor 3 subunit B)
- LGALS14 (galectin 14)
- HPRT1 (hypoxanthine phosphoribosyltransferase 1)
- PDGFRB (platelet derived growth factor receptor beta)
- PDGFB (platelet derived growth factor subunit B)
- INSR (insulin receptor)
- PLD1 (phospholipase D1)
- MMP9 (matrix metallopeptidase 9)
- SESN2 (sestrin 2)
- PSMD2 (proteasome 26S subunit ubiquitin receptor, non-ATPase 2)
- MIR21 (microRNA 21)
- MAGEC1 (MAGE family member C1)
- CTSS (cathepsin S)
- TRPC1 (transient receptor potential cation channel subfamily C member 1)
- RNF2 (ring finger protein 2)
- VEGFA (vascular endothelial growth factor A)
- DAOA (D-amino acid oxidase activator)
- MIR34A (microRNA 34a)
- TGFBI (transforming growth factor beta induced)
- CAPN2 (calpain 2)
- PLD2 (phospholipase D2)
- NTN1 (netrin 1)
- GLIPR1 (GLI pathogenesis related 1)
- TRPC5 (transient receptor potential cation channel subfamily C member 5)
- VEGFC (vascular endothelial growth factor C)
- PTGS2 (prostaglandin-endoperoxide synthase 2)
- BAX (BCL2 associated X, apoptosis regulator)
- ITGA5 (integrin subunit alpha 5)
- EGFR (epidermal growth factor receptor)
- VCAN (versican)
- CASP9 (caspase 9)
- ST8SIA3 (ST8 alpha-N-acetyl-neuraminide alpha-2,8-sialyltransferase 3)
- CD14 (CD14 molecule)
- BMP4 (bone morphogenetic protein 4)
- NTN3 (netrin 3)
- MIR107 (microRNA 107)
- FN1 (fibronectin 1)
- VEGFB (vascular endothelial growth factor B)
- ERN1 (endoplasmic reticulum to nucleus signaling 1)
- CASP3 (caspase 3)
- NOTCH1 (notch receptor 1)
